Gene set: potassium ion symporter activity (GO:0022820)
Species: Caenorhabditis elegans
Database: WormEnrichr library GO Molecular Function GeneRIF Predicted zscore
Set type: genes predicted for the term from their co-expression with genes already linked to it

Genes (200):
nep-26 Y9C2UA.1 pdfr-1 lim-9 F19C6.3 lge-1 kin-29 lin-14 srsy-2 gpa-7 dyc-1 ptl-1 abts-3 eat-4 sbt-1 tpa-1 nrsn-1 dop-5 nssp-70 ZK265.7 ZC581.9 ilcr-1 kin-2 pitp-1 sol-1
saeg-1 egl-19 unc-2 clip-1 gar-2 trp-2 pghm-1 egl-2 rbf-1 dgk-5 kcnl-3 unc-1 acy-2 ckr-2 pll-1 slo-1 unc-43 ubc-17 frm-8 kcnl-1 dgk-3 exp-2 dmsr-8 apt-9 ptp-1
glb-25 F10E7.9 ceh-18 T13H5.1 plc-1 F28E10.1 unc-41 seb-3 olrn-1 unc-9 twk-17 dyn-1 qui-1 arcp-1 tag-180 C03H5.6 exc-7 cest-19 egl-21 unc-77 rpy-1 glc-3 mfsd-6 nlp-14 lin-2
aexr-3 egl-10 frpr-9 tbc-8 npr-16 kvs-3 nca-2 mgl-2 cab-1 scd-2 mpz-1 cal-4 aat-5 daf-37 lev-10 T28D6.5 tom-1 unc-18 cmk-1 zfh-2 sul-2 lec-3 pde-1 gar-1 unc-79
bug-1 snt-4 trk-1 unc-73 gbb-1 twk-2 nep-11 mig-39 mgl-3 T12A7.2 pdf-1 nhr-1 lgc-56 cdka-1 tmc-1 nlg-1 unc-58 jnk-1 acy-1 F54G2.1 flp-1 ida-1 unc-36 cpna-5 unc-53
prhg-1 W05H12.1 unc-49 aex-3 clh-2 cha-1 unc-13 rgs-6 nep-21 K02F2.5 dmsr-1 dgk-1 F54E4.3 H10E21.5 F21D12.3 unc-25 T28D6.4 sipa-1 madd-4 unc-17 unc-103 lgc-39 shl-1 ccb-1 daf-5
rab-3 amt-3 Y73F8A.5 rimb-1 nrx-1 tbc-16 K05F1.6 Y54G2A.26 sad-1 H01G02.3 DH11.5 unc-14 jip-1 jph-1 glr-5 frm-3 camt-1 rhgf-1 npr-2 kcc-2 pde-4 ncx-4 marc-5 fmil-1 dop-2
F32B5.7 ptp-3 C29H12.6 unc-104 C26D10.6 cah-6 shk-1 unc-7 hif-1 tyra-3 egl-8 tax-6 inx-1 H11E01.3 unc-80 ncs-2 unc-10 slo-2 mec-1 klp-4 syd-1 kin-1 gbb-2 lad-2 gpcp-1
